Disease: Newfoundland cone-rod dystrophy
Species: Mus musculus
Database: Alliance of Genome Resources disease annotations
Description: A cone-rod dystrophy that has material basis in homozygous or compound heterozygous mutation in the RLBP1 gene on chromosome 15q26.
Identifier: DOID:0111015
Synonyms: NFRCD
Parent terms: is a cone-rod dystrophy; is a retinitis pigmentosa
Evidence codes: IEA electronic annotation

Associated genes (1):
- Rlbp1 (retinaldehyde binding protein 1): implicated via orthology, IEA based on RLBP1 (Hsa), rlbp1a (Dre)
